Organism: Homo sapiens
Source: Orphanet rare diseases and associated genes

Associated genes (1):
- TMEM94 (transmembrane protein 94): disease-causing germline mutation(s) (loss of function), PMID:30526828

Disease: TMEM94-associated congenital heart defect-facial dysmorphism-developmental delay syndrome
A rare, genetic, neurodevelopmental disorder characterized by global developmental delay, congenital heart defects, generalized hypertrichosis and dysmorphic facial features, most commonly triangular face, thick arched eyebrows, widely spaced eyes, posteriorly rotated low set ears, depressed nasal bridge, broad nasal root and tip, and pointed chin.
Identifier: ORPHA:562569
Parent terms: is a Rare syndrome with cardiac malformations; is a Multiple congenital anomalies/dysmorphic syndrome-intellectual disability; is a Genetic multiple congenital anomalies/dysmorphic syndrome-intellectual disability
